# GUCGUAU

Organism: Homo sapiens
Source: miEAA, miRBase Seed family mature

microRNAs (1):
- hsa-miR-489-5p
